dipeptide import across plasma membrane
Mus musculus, Gene Ontology annotations

The directed movement of a dipeptide from outside of a cell, across the plasma membrane and into the cytosol.

Identifier: GO:0140206
Parent terms: is a dipeptide transmembrane transport; is a oligopeptide import across plasma membrane
Aspect: biological process
Evidence codes: IBA biological aspect of ancestor; IDA direct assay; IEA electronic annotation; IMP mutant phenotype; ISO sequence orthology; ISS sequence or structural similarity

Genes annotated directly (5):
- Slc15a1 (solute carrier family 15 (oligopeptide transporter), member 1): involved in, IDA PMID:26320580; IBA; IEA; ISO
- Slc15a2 (solute carrier family 15 (H+/peptide transporter), member 2): involved in, IMP PMID:29784761; ISS; IBA; ISO; 1 more
- Slc7a11 (solute carrier family 7 (cationic amino acid transporter, y+ system), member 11): acts upstream of or within, IMP PMID:16037214
- Slc15a3 (solute carrier family 15, member 3): involved in, ISS; IBA; IEA; ISO
- Slc15a4 (solute carrier family 15, member 4): involved in, ISS; IBA; IEA; ISO
